Organism: Homo sapiens
Source: miEAA, miRPathDB GO Molecular function mature

microRNAs (16):
hsa-miR-200c-3p, hsa-miR-200a-3p, hsa-miR-126-3p, hsa-miR-429, hsa-miR-21-5p, hsa-miR-23a-3p, hsa-miR-155-3p, hsa-miR-200b-3p, hsa-miR-892b, hsa-miR-877-5p, hsa-miR-18a-5p, hsa-miR-503-5p, hsa-miR-141-3p, hsa-miR-6826-5p, hsa-miR-518c-3p, hsa-miR-221-3p

microRNA set: protein tyrosine kinase binding
